X-linked deafness 5
Mus musculus, Alliance of Genome Resources disease annotations

A neuropathy characterized by childhood onset of auditory neuropathy and later onset of distal sensory impairment due to diffuse peripheral neuropathy that has material basis in hemizygous or homozygous mutation in the AIFM1 gene on chromosome Xq26.1.

Identifier: DOID:0111741
Synonyms: AUNX1; DFNX5; X-linked auditory neuropathy 1 with peripheral sensory neuropathy; X-linked auditory neuropathy with peripheral sensory neuropathy type 1; X-linked deafness 5 with peripheral neuropathy; X-linked HSAN with deafness
Parent terms: is a X-linked nonsyndromic deafness; is a X-linked recessive disease; is a vestibulocochlear nerve disease; is a Auditory Neuropathy
Evidence codes: IEA electronic annotation

Associated genes (1):
- Aifm1 (apoptosis-inducing factor, mitochondrion-associated 1): implicated via orthology, IEA based on AIFM1 (Hsa)
